peptidyl-lysine acetylation
Homo sapiens, Harmonizome dataset GO Biological Process Annotations 2023

The acetylation of peptidyl-lysine. (Gene Ontology, GO_0018394)

Link: http://amigo.geneontology.org/amigo/term/GO_0018394
Set type: biological process
Association: gene-biological process associations from curated gene annotations
Measurement: association by literature curation

Genes (10):
BAG6, KAT2B, KAT7, CREBBP, BLOC1S1, SIRT1, KAT5, EP300, ESCO1, KAT2A
